Compound: NSC-407228
Species: Homo sapiens
Database: Probes & Drugs

Targets (11):
- ADORA1 (adenosine A1 receptor): biochemical pActivity 5.09
- ADORA2A (adenosine A2a receptor): biochemical pActivity 4.45
- ADORA2B (adenosine A2b receptor): biochemical pActivity 4.45
- ADORA3 (adenosine A3 receptor): cellular pActivity 5.47
- ALDH1A1 (aldehyde dehydrogenase 1 family member A1): biochemical pActivity 4.4
- ATM (ATM serine/threonine kinase): biochemical pActivity 4.4
- FTL (ferritin light chain): biochemical pActivity 4.5
- MAPT (microtubule associated protein tau): biochemical pActivity 5.25
- RORC (RAR related orphan receptor C): biochemical pActivity 4.9
- TDP1 (tyrosyl-DNA phosphodiesterase 1): biochemical pActivity 4.25
- TGR: biochemical pActivity 4.3
